Organism: Homo sapiens
Source: DisGeNET, all sources
Class: Finding

Score 0.1 to 0.3 (33):
ASAH1, ATP7B, CD247, FGA, FGB, FGG, HGD, HLA-DRB1, HPGD, IL1RN, IL2RA, IL2RB, IL6, LMX1B, MIF, OCRL, PTPN2, RB1, SLCO2A1, STAT4, TP53, CCN6, AIP, CHEK2, PTPN22,
SLC40A1, ANKH, BTNL2, NOD2, ANKRD55, GPR101, OTULIN, LACC1

Disease: Joint swelling
UMLS: C0152031
